Disease: combined pituitary hormone deficiency 4
Species: Xenopus laevis
Database: Alliance of Genome Resources disease annotations
Description: A combined pituitary hormone deficiency that has material basis in heterozygous mutation in the LHX4 gene on chromosome 1q25.
Identifier: DOID:0061017
Synonyms: combined pituitary hormone deficiency with or without cerebellar defects; CPHD4; LHX4-RELATED CONDITION; short stature, pituitary and cerebellar defects, and small sella turcica; short stature-pituitary and cerebellar defects-small sella turcica syndrome
Parent terms: is a autosomal dominant disease; is a Multiple Abnormalities; is a combined pituitary hormone deficiency
Evidence codes: IEA electronic annotation

Associated genes (2):
- lhx4.S (LIM homeobox 4 S homeolog): implicated via orthology, IEA based on LHX4 (Hsa)
- lhx4.L (LIM homeobox 4 L homeolog): implicated via orthology, IEA based on LHX4 (Hsa)
